# intermediate filament bundle assembly

Organism: Homo sapiens
Source: Harmonizome dataset GO Biological Process Annotations 2015
Set type: biological process

The formation of the bundles of intermediate filaments. Intermediate filament-associated proteins (IFAPs) cross-link intermediate filaments with one another, forming a bundle or a network, and with other cell structures, including the plasma membrane. The organization of intermediate filaments and their supportive function in various cells types depends in large part on their linkage to other cell structures via IFAPs. (Gene Ontology, GO_0045110)

Genes (6):
KRT14, NEFH, NEFL, NEFM, PKP1, PKP2

Link: http://amigo.geneontology.org/amigo/term/GO:0045110
